PKCT
Homo sapiens, Harmonizome dataset Kinase Library Serine Threonine Kinome Atlas

protein kinase C, theta. Protein kinase C (PKC) is a family of serine- and threonine-specific protein kinases that can be activated by calcium and the second messenger diacylglycerol. PKC family members phosphorylate a wide variety of protein targets and are known to be involved in diverse cellular signaling pathways. PKC family members also serve as major receptors for phorbol esters, a class of tumor promoters. Each member of the PKC family has a specific expression profile and is believed to play a distinct role. The protein encoded by this gene is one of the PKC family members. It is a calcium-independent and phospholipid-dependent protein kinase. This kinase is important for T-cell activation. It is required for the activation of the transcription factors NF-kappaB and AP-1, and may link the T cell receptor (TCR) signaling complex to the activation of the transcription factors. [provided by RefSeq, Jul 2008] (NCBI Entrez Gene Database, 5588)

Set type: kinase
Association: substrate-kinase associations from high-thorughput phosphoproteomics data
Measurement: protein phosphorylation by PSPA

Genes (100):
- MYO1F (myosin IF)
- MARCKSL1 (MARCKS like 1)
- MRE11 (MRE11 double strand break repair nuclease)
- PLXNB1 (plexin B1)
- ORAI1 (ORAI calcium release-activated calcium modulator 1)
- HEXIM1 (HEXIM P-TEFb complex subunit 1)
- VDR (vitamin D receptor)
- NCF1 (neutrophil cytosolic factor 1)
- BTK (Bruton tyrosine kinase)
- PPARGC1A (PPARG coactivator 1 alpha)
- PRICKLE3 (prickle planar cell polarity protein 3)
- H2BC3 (H2B clustered histone 3)
- IRS1 (insulin receptor substrate 1)
- TRA2A (transformer 2 alpha homolog)
- MYO1E (myosin IE)
- RASSF1 (Ras association domain family member 1)
- IL2RA (interleukin 2 receptor subunit alpha)
- DDX20 (DEAD-box helicase 20)
- UBE2O (ubiquitin conjugating enzyme E2 O)
- LEMD2 (LEM domain nuclear envelope protein 2)
- KIF2C (kinesin family member 2C)
- GANAB (glucosidase II alpha subunit)
- TACC2 (transforming acidic coiled-coil containing protein 2)
- ATF1 (activating transcription factor 1)
- PLEK (pleckstrin)
- SOX9 (SRY-box transcription factor 9)
- SLC12A5 (solute carrier family 12 member 5)
- WIPF2 (WAS/WASL interacting protein family member 2)
- LTF (lactotransferrin)
- CDC42BPA (CDC42 binding protein kinase alpha)
- CRYBG1 (crystallin beta-gamma domain containing 1)
- DDX3X (DEAD-box helicase 3 X-linked)
- FRMD4B (FERM domain containing 4B)
- PELI1 (pellino E3 ubiquitin protein ligase 1)
- LDB1 (LIM domain binding 1)
- SLC8B1 (solute carrier family 8 member B1)
- RASAL3 (RAS protein activator like 3)
- PLEKHA5 (pleckstrin homology domain containing A5)
- CENPA (centromere protein A)
- SRSF7 (serine and arginine rich splicing factor 7)
- SRSF2 (serine and arginine rich splicing factor 2)
- NEO1 (neogenin 1)
- P2RY2 (purinergic receptor P2Y2)
- SHC1 (SHC adaptor protein 1)
- ARHGAP9 (Rho GTPase activating protein 9)
- MAPKAP1 (MAPK associated protein 1)
- TACSTD2 (tumor associated calcium signal transducer 2)
- S1PR1 (sphingosine-1-phosphate receptor 1)
- OXR1 (oxidation resistance 1)
- ACAP1 (ArfGAP with coiled-coil, ankyrin repeat and PH domains 1)
- PTPN12 (protein tyrosine phosphatase non-receptor type 12)
- CHKB (choline kinase beta)
- DSP (desmoplakin)
- CHERP (calcium homeostasis endoplasmic reticulum protein)
- RASGRP3 (RAS guanyl releasing protein 3)
- PHF2 (PHD finger protein 2)
- ANKRD33B (ankyrin repeat domain 33B)
- MIDEAS (mitotic deacetylase associated SANT domain protein)
- PRM2 (protamine 2)
- SUPT16H (SPT16 homolog, facilitates chromatin remodeling subunit)
- DUOX1 (dual oxidase 1)
- ZCCHC17 (zinc finger CCHC-type containing 17)
- CDCA2 (cell division cycle associated 2)
- PPHLN1 (periphilin 1)
- KDM1A (lysine demethylase 1A)
- FHOD1 (formin homology 2 domain containing 1)
- ILF3 (interleukin enhancer binding factor 3)
- WDR13 (WD repeat domain 13)
- NSD2 (nuclear receptor binding SET domain protein 2)
- CYTH2 (cytohesin 2)
- BLTP2 (bridge-like lipid transfer protein family member 2)
- FGG (fibrinogen gamma chain)
- ABCB1 (ATP binding cassette subfamily B member 1)
- PTPN22 (protein tyrosine phosphatase non-receptor type 22)
- DAPK3 (death associated protein kinase 3)
- GPR15 (G protein-coupled receptor 15)
- PTPN6 (protein tyrosine phosphatase non-receptor type 6)
- UBR5 (ubiquitin protein ligase E3 component n-recognin 5)
- RALA (RAS like proto-oncogene A)
- KCNK12 (potassium two pore domain channel subfamily K member 12)
- FOXG1 (forkhead box G1)
- NUMB (NUMB endocytic adaptor protein)
- NOLC1 (nucleolar and coiled-body phosphoprotein 1)
- FXYD1 (FXYD domain containing ion transport regulator 1)
- GRM7 (glutamate metabotropic receptor 7)
- TWIST1 (twist family bHLH transcription factor 1)
- KCNH2 (potassium voltage-gated channel subfamily H member 2)
- LIMK2 (LIM domain kinase 2)
- NOP56 (NOP56 ribonucleoprotein)
- MAP3K11 (mitogen-activated protein kinase kinase kinase 11)
- GRIN1 (glutamate ionotropic receptor NMDA type subunit 1)
- ATOSB (atos homolog B)
- SRRM2 (serine/arginine repetitive matrix 2)
- RND3 (Rho family GTPase 3)
- MARCKS (myristoylated alanine rich protein kinase C substrate)
- NUFIP2 (nuclear FMR1 interacting protein 2)
- REV3L (REV3 like, DNA directed polymerase zeta catalytic subunit)
- INCENP (inner centromere protein)
- IFI16 (interferon gamma inducible protein 16)
- CREB1 (cAMP responsive element binding protein 1)
